Organism: Mus musculus
Source: CellMarker 2.0
Tissue: Undefined
Condition: normal

Marker genes (3):
- Ccl19 (C-C motif chemokine ligand 19): experiment (PMID 34046914)
- Ccl21: experiment (PMID 34046914)
- Ccl21a (C-C motif chemokine ligand 21 (serine)): experiment (PMID 34046914)

Cell type: T cell reticular cell (TRCs), Undefined
Papers: Differentiation and activation of fibroblastic reticular cell. Immunological reviews 2021 (PMID 34046914)
